Compound: acebutolol
Species: Homo sapiens
Database: DSigDB
Evidence: ChEMBL activity

Targets (1):
- ADRB1 (adrenoceptor beta 1)
